# hypochondrogenesis

Organism: Danio rerio
Source: Alliance of Genome Resources disease annotations
Evidence codes: IEA electronic annotation

An osteochondrodysplasia that has material basis in a mutation in the COL2A1 gene which affects bone growth and results in a small body, hydrops fetalis, and abnormal ossification located in vertebral column or located in pelvis. The disease has symptom enlarged abdomen.

Associated genes (2):
- col2a1a (collagen, type II, alpha 1a): implicated via orthology, IEA based on Col2a1 (Mmu)
- col2a1b (collagen, type II, alpha 1b): implicated via orthology, IEA based on Col2a1 (Mmu)

Identifier: DOID:0080044
Parent terms: is a monogenic disease; is a osteochondrodysplasia
